Organism: Saccharomyces cerevisiae S288C
Source: Saccharomyces Genome Database phenotype annotations

Genes whose perturbation gives this phenotype (3):
- RCY1 (Rcy1p): null, classical genetics, plasma membrane proximal accumulation of endocytosed DNA in distinct compartments PMID:20175124
- VAM6 (Vam6p): null, classical genetics, very strong, distinct and delocalized accumulation of endocytosed DNA in compartments PMID:20175124
- VPS21 (Rab family GTPase VPS21): null, classical genetics, strong and distinct accumulation of endocytosed DNA proximal to the vacuole and plasma membrane; str PMID:20175124

Phenotype: endocytosis: abnormal (sucrose)
Parent terms: is a endocytosis: abnormal
